blastoderm
Danio rerio, FishEnrichr library Phenotype GeneRIF Predicted zscore

Set type: genes predicted for the term from their co-expression with genes already linked to it

Genes (76):
pllp, pes1, gamt, yap1, dld, leg1.1, iars1, dio2, smad1, hsd17b4, selenoh, vdac2, sec31a, plxnb2a.1, angptl6, myo1b, krt8, rock2a, gas6, slc2a2, agt, hamp, enc3, alcamb, leg1.2,
ttpa, dhrs9, slco1d1, rtn4a, gapdh, apoc1, gpc4, st3gal7, foxa2, csad, ybx1, shbg, dio1, tars1, rpl5a, rpl36, cdh2, akt2, cat, dusp6, gata6, sdc2, eif1axb, met, rbp4,
naca, dlc, ajuba, ewsr1a, plod1a, fabp2, rps19, dtnba, anxa4, f10, fzd7a, rpl22l1, rab11a, jam3b, cdo1, ak2, cldn15lb, gatm, pgk1, ephb4b, gata5, slc31a1, rpl22, tm4sf5, fabp1b.1,
mttp
